DOF1 binding targets (part 2 of 2)
Arabidopsis thaliana, Plant Cistrome DAP-seq (O'Malley et al. 2016)

Family: C2C2dof
Product: DOF zinc finger protein 1
GEO sample: GSM1925179
Assay: DAP-seq on native, methylated leaf genomic DNA
Peaks: 11744
Target rule: peak summit from 1,000 bp upstream to 200 bp downstream of the gene start

Genes with a peak near their start, continued:
AT4G26410, AT5G35610, AP3, AT1G55615, RFL1, AT5G08350, AT5G47070, EOL2, AT2G24330, CLE25, 4CL1, AT3G51980, RHM3, RPS2, AT1G09812, AT4G02800, AT5G40970, AT3G26820, AT1G77040, AT4G23670, AT1G67700, AT3G15420, AT1G70280, MAP65-7, AT2G27520,
NAC050, XXT4, AT2G19710, PLL1, GSTU26, AT3G20966, AT3G06090, CPK13, AT5G43200, AT1G20530, AT5G65660, AT3G17400, AT5G37740, AT1G76110, AT5G24130, AT3G16070, MYB111, AT4G18220, BRIZ1, AT2G16880, AT4G22060, AT1G27595, UPL4, AT4G33820, AT3G24518,
AT4G31030, MYB50, EDA21, CSP3, AT4G36190, AT1G80940, AT5G16880, MEF7, AT4G24310, AT1G70985, AT4G32330, AT1G49310, AT5G02570, AT3G50650, NRT1.9, AT3G57250, AT2G38510, AT2G36355, AT3G25727, ARR7, EDA16, GATA19, CYCB2;2, CYP71A25, LPPbeta,
AT3G32180, AT1G36942, AT1G36350, AT5G63063, AT1G19170, TGA9, BGLU17, PERK8, AT4G09070, AT2G35733, AT5G11470, ALDH3H1, AT1G07473, AT5G06125, AT4G17720, AT3G47910, AT5G38070, AT5G26090, WAK4, AT1G63960, MFP2, AT3G11773, AT1G60160, AT2G01990, AT1G18530,
AT4G37900, AT4G19360, AT4G08176, AT1G48745, AT3G15430, FAF1, AT3G57930, AT1G09880, CCP2, AT2G46890, AT3G59620, AT1G05577, AT2G35380, AT4G38825, AT2G04305, EDA32, AT3G62820, AT1G06137, HCA2, ORP4A, ABO5, AT1G30050, AT2G21080, CIPK4, MNS2,
AT3G51290, AT4G11570, AT1G27250, AT1G54820, AT1G74630, AT2G34950, AT1G77480, AT5G66817, AT5G28288, AT3G61820, AT1G18810, AT1G07030, MIR160b, AT5G40700, APS2, AT2G28870, OFP1, AT5G07330, NPR1, AT5G44080, AT5G53020, CLE4, ASP1, AT1G55550, AGL15,
ATG18D, AT1G79620, MYB86, AT5G54950, emb1692, AT3G62460, SPL, TBP2, AT5G49530, NOXY38, AT2G06420, AT2G03780, AT4G21500, AT2G45300, AT4G18030, DUF8, GSTU4, FIP1[V], AT5G49000, AT3G44820, CSN5A, XIG, AT2G36500, AT4G31250, AT1G74680,
ATDAD1, AT3G49950, AT1G16520, RPAC43, AT3G25597, AT4G28930, AT3G08610, AT4G38552, AT2G37930, HVA22D, HB53, AT4G39680, AT3G54390, AT5G02760, MYB26, AT4G10925, AT5G16410, CHX21, ZIGA4, AT3G59020, CRK14, EMB2279, LBD11, AT1G26540, AT2G20835,
AT1G53633, AT5G60700, AT3G02070, MOD1, AT2G01023, AT1G23700, AT1G72210, AT5G55430, AT2G22145, AT5G10650, AT5G10278, AT1G16310, AT5G50090, AT2G05540, AT1G60820, AT1G33480, AT3G06590, AT1G15757, AT2G25460, AT5G35950, AT3G22720, GRXC1, AGP31, AT2G44670, AT5G26730,
AT5G59732, AT4G13000, AT4G26675, AT5G43695, CIPK1, AT1G64195, AT2G20463, HAB1, AT4G31760, AGD8, AT1G52315, AT1G76700, CUC1, SHW1, AT5G22850, PBP1, GRF6, NAPRT1, AT5G43790, AT5G10460, ENODL14, AT1G50325, AT2G30220, AT1G49200, AT3G44960,
GAE5, CDS4, AGD6, AT2G48020, AT1G72880, AT3G23160, SCRL26, BCA3, AT1G65010, AT1G25230, AT5G42405, AT5G22180, MYB58, AT1G22230, ABCG23, CcdA, TMN6, DGK2, AT3G43490, LpxD2, AT2G24440, AT3G66652, AT2G13900, AT1G22830, AT1G21327,
PPAN, AT5G15790, AT3G21080, CLPB3, SPL15, AT1G65032, AT2G36160, CYP714A2, AT3G56230, AT2G35360, AT3G60320, IDD16, AT2G34240, ADT2, ACR8, AT3G27325, AT4G31330, FBW2, AT5G23830, AT3G28610, AT-HSFB2B, AT3G16800, PUX1, AT3G49142, AT5G67170,
PLP6, RIP2, EXPB3, MTO2, UBC31, CID4, AT2G19850, AT5G10700, PP2-B5, AT5G04267, AT4G37080, IDL1, AT1G06210, AT2G20723, AT1G48730, AT4G04972, OFP16, MIR399c, AT3G15740, EMB2217, AT4G24050, MRLK, CPK25, LIP1, AT1G69825,
AT5G18260, AT1G15180, HCHIB, AT1G16500, AT1G29820, AT2G01021, AT1G58400, AGO10, AT5G47170, MIR390b, MYB104, AT5G23480, AT5G20885, AT5G06810, AT3G25795, AT1G78882, AT4G01130, GAI, MMD1, AT1G69170, EDS5, FRS4, GATA23, MTO3, AT4G32360,
NAC105, AT5G53451, ABCG12, SPX2, KUP9, AT3G25700, AT4G39360, AT3G27340, RHB1A, ESC, AT4G27240, AT5G01200, MYB0, DUF9, AT1G51538, AKINBETA1, AT4G24970, AT3G17120, scpl28, EMB3011, COL9, MLO2, AT2G28140, AT3G09340, SKIP2,
AT4G24300, AT5G41810, AT1G70120, AT1G64610, KING1, ATUBC2-1, AT1G69910, SRF7, ASE1, PRF1, CSLD2, AT1G79480, BOB1, AT3G17410, AOX2, SRO2, AT2G20450, PIN6, AT4G32990, CYP71B7, RAD9, AT1G19930, AT4G11910, GUS1, AT3G03020,
AT3G04590, AT2G21130, PUB38, AT1G02710, AT4G17370, AT1G24210, AT1G13570, WIH1, AT3G59580, MCA1, HAT1, AT2G17540, AT1G16630, CRR42, AT3G25200, AT1G17570, AT2G34350, PLR1, ML2, AT5G45200, AT5G48650, bZIP4, AT3G54680, AT3G52748, AT4G28150,
AT3G13480, AT5G14150, AAP7, AT3G02700, AT4G08460, UGT71C3, AT5G57887, MYB60, NRT2.3, AT1G19370, AT5G65980, AT3G21410, AT1G10020, ABCG10, AT3G13120, AT5G56220, AT3G50380, RTFL18, RLP29, AT1G49580, AT3G44800, AT5G48385, AT5G09800, AT1G12760, PFK5,
WLIM2b, AT2G44280, MIR416, AT5G03795, AT1G11170, GPT1, HA6, SDH4, AT2G27505, TPR16, AT3G59460, LBO1, EIF4A1, ARR15, NAC077, RRP41, AT2G32820, AT3G08030, AT5G46850, AT5G39581, SUVH5, AT3G16330, AT3G44955, AT5G17150, AT5G23370,
AT4G00560, AT3G28700, AT3G60680, EDA34, AT4G39580, AT1G09980, DEL1, SOL1, AT3G50800, AT3G51750, MUB1, DREB2A, AT2G27130, AT1G22060, AT1G08165, AT3G09505, MUB4, AT1G62030, MIR168a, MYB80, AT5G28491, AT3G47400, AT2G01422, AT3G04960, ATRZ-1A,
AT3G63445, AT4G14096, SAM1, PHB3, AT2G40081, SAC51, MIR157a, AT5G40470, AT5G54067, HMGB6, AT5G07810, ANAC087, AT4G12950, AT1G14518, AT4G35810, LPPepsilon2, AT4G15640, AT1G65690, AT5G49320, UBC29, AL5, NF-YC9, WOX13, XTH8, ENODL4,
PBL1, SWEET4, UBC35, AT4G23390, MAKR3, AT1G64235, AT2G44210, WRKY20, HKT1, AT4G18450, AT3G13020, AT4G26130, AT3G17800, AT5G03820, RAD4, AT1G57906, AT4G18690, FAB1D, AT3G57590, GLTP3, ARP9, AT5G24240, PIN3, AT1G61165, AT5G28052,
AT5G26620, WOX4, AT3G46240, AT1G65483, AT1G16930, AT5G04980, EMB2794, MOL1, AT5G03180, AT3G07510, AT4G26950, AT1G28395, AT2G48030, POLD4, ECHIA, AT3G48440, AT1G53040, AT4G15700, HAM1, ftsh7, AT5G05790, ARA4, PHYB, AT5G62660, AT2G44760,
MYBC1, AT1G09410, AT1G04330, AT5G04550, AT5G16420, AT2G30450, AT1G68330, AT4G01593, AT1G80810, LHW, AT1G25570, ERD10, AT3G10130, HAT2, AT3G51720, AT4G31000, PUP6, AT5G10830, AT1G76250, AT5G06380, CYCP3;2, AT3G12730, AT3G08660, IDH2, AT2G44304,
AT1G27461, AT1G23450, UBP18, AT2G43160, SWI2, AT1G52300, AT4G23520, AT5G07152, AT1G47370, CASP3, IAA16, AT5G15670, AT5G62620, AT4G01020, AT5G50150, AT1G29950, AT3G59440, ECA1, CYP79C2, AT1G51520, ELF4, WRKY65, AT1G07210, ERD6, MIR166g,
ICDH, AT3G14730, SHB, AT3G22470, NET1A, AT2G47390, AT1G07700, AT1G15240, NS1, AT3G54630, AT5G27220, AT1G31310, LCR31, NF-YA6, AT3G45230, FAF3, AT1G68220, AT4G27435, AT4G19060, AT1G55760, DGR1, AT3G54570, AT2G10965, RBL14, AT2G23940,
AT2G26270, RPB5E, AT1G77655, AT1G76380, SPH1, AT2G28120, BG_PPAP, AT5G61190, AT3G48840, AT3G14260, AT3G17950, AT4G36840, NTL, AT3G48980, AT4G35720, AT3G48180, AT1G15330, AT3G62050, AT5G26300, AT5G45000, AT5G19473, AT5G48800, sks17, PLDP2, AT1G30972,
AT1G67650, AT1G80640, AT1G64760, AT2G30650, AT1G67330, AT1G64580, AT4G37380, NAT7, PBC2, EPS1, AT1G09400, AT5G15940, PIP1;5, AT5G18160, ERD2, AT3G03240, AT2G30320, AT3G59210, AT1G06450, OPT3, AT5G12470, AT1G55200, MIR166e, ZAC, scpl17,
AT5G33370, AT1G50220, AT5G57790, AT2G28810, LBD4, AT3G14840, LPP2, EMB2752, AT5G54148, AT2G05294, AT1G80510, HDG1, AT4G37022, AT3G14431, CNGC15, AT2G41550, AT2G01275, ATGP4, AT2G22345, NPY3, SR34b, GRI, AARE, CCH, AT1G72010,
AT2G32110, AGF2, ATK2, AT5G47900, AT3G02490, AT2G18530, RR2, IQD5, AT5G05985, AT3G58760, AT1G07300, AT2G43945, AT3G32036, AT4G37530, AT5G22860, AT4G18465, TET5, AT5G48660, AT1G26790, AT1G50470, MIR172e, GLIP7, AT2G35820, AT5G57130, AT4G16090,
GSTU25, TIR1, RMA2, AT2G25070, AT2G03630, AT3G21338, ARF10, BNS, AT1G28090, AT1G72890, AT4G19410, MIF2, AT1G50380, ENODL9, AT5G65170, AT3G23200, AT1G20810, AT4G10650, AT3G10915, GAE6, CYCT1;1, AT2G16230, AT3G06330, SLD1, CKA3,
AT5G58610, AT3G14170, PCME, ACS11, TIC21, AT1G80220, AT4G23720, AT4G39170, AT1G44020, AT5G25240, AT1G50830, AT2G17650, AT5G03460, TCP24, MAP70-2, WRKY15, AT3G43250, AT4G18520, TIFY8, RSH2, AT5G50010, MORF3, SK 11, U2.4, AT3G52360,
AT1G08315, AT5G07322, AT1G11185, AT4G19460, NIK3, scpl31, XTH32, AT3G22270, GSH1, AT5G43680, FLA10, BZIP53, KCS19, AT2G44130, iqd33, DIC2, AT3G60850, RALFL13, CIPK21, AT2G35736, AT5G26100, AT3G48480, RAB8, AT4G19830, AT1G69520,
AT1G06020, RCY1, AT4G38781, GATA5, AT1G12190, HTA2, MPK1, AT3G63380, RIP1, AT3G20760, AT5G21910, AT1G29785, AT5G12440, AT3G07568, AT1G58090, PHYLLO, AT5G19870, AT2G18400, AT5G40960, CZF1, AT5G25840, AT3G47030, PP2-B14, AT4G16695, AT1G68920,
AT1G24050, AT4G05590, FAC1, RPK2, MIR407, AT3G20220, SHM7, AT3G59570, AT5G56590, ABI1, CYCB3;1, REM22, AT2G41170, PAP2, AT5G47435, SUF4, AT5G01020, AT1G55950, AT5G59790, bZIP5, EMB3144, AT3G11740, IQD12, AT3G30235, PIP1C,
RLK4, 3xHMG-box1, AT2G27710, AT2G23142, AT2G37100, CKS, AT4G37100, HA11, AUG7, AT3G06760, AT4G21970, PTR1, AT2G36140, emb2076, THX, AT1G13195, AT5G52882, AT3G14780, ORP4C, LBD15, AT5G11020, VAMP727, AT4G30330, AT5G46200, APK1A,
ATB' DELTA, AT5G53750, AT2G30933, MYB59, BBX19, TCX2, SHN1, CRK32, AT5G54980, ATARD2, AT1G57610, AT4G32600, CSN6B, AT2G03260, CYP81D4, AT1G58070, AT1G80630, GRX480, AT5G53140, NST1, AT5G56990, AT3G25610, AT1G14910, AT5G38160, AT3G13740,
AT1G54310, CIPK15, PELPK2, AT5G05965, AT2G36340, AT1G61760, AT2G27740, AT1G50570, PGDH, ATSPS4F, AT1G12805, ATPMEPCRD, AT1G23440, HISN6B, AT3G14430, AT3G47800, WIP1, AT3G54120, AT1G18470, AT3G59150, AT5G42200, AT1G12423, AT3G45285, RTFL10, AT3G04300,
AGL103, AT3G49820, AT4G14740, AT3G19035, AT5G17440, AT4G29100, AT3G04000, SWEET12, AT1G02074, AT1G13000, AT1G07710, AT1G05740, AT5G64342, AT3G17270, SP1L4, DGK6, AT1G21090, AT2G40430, AT1G36920, AT2G16005, AT1G49475, FLS6, AT4G16140, AT5G55950, PRXCA,
UTR2, AT5G48680, NSP5, AT5G15815, AT5G52430, OBP2, NET1D, AT3G09630, AT3G07450, CIPK8, AT1G59453, AT5G11770, UBC30, AT4G37550, AT5G03560, AT2G35730, AT1G29952, TBL36, AT3G24700, AT2G14810, SPK1, AT4G30350, AT5G11130, TT12, PDLP1,
AT1G30016, ROP1, AT1G56418, BSL2, AT1G69572, AT3G04545, NANA, AT1G55590, AT5G50780, CEL2, RUP1, AT3G18640, AT1G51300, AT4G16610, AT3G52870, XLG2, NAC007, AT4G29600, AT1G50110, NodGS, AT3G10180, AT5G03640, AT2G43440, AT3G41762, MIR156e,
AT5G51190, MIA40, HSP60, AT4G19400, AT3G02770, AT1G75295, SKS1, AT3G51130, AT2G31345, AT1G69290, AT5G38570, AT1G33680, RBL15, ZIP6, ERD15, AT3G07720, AT4G33985, AT4G19650, AT1G33110, RGLG2, AT4G14380, AT1G51355, AT2G35585, AT4G28300, GSL11,
AT4G27585, AT1G30282, AT3G43150, AT1G14480, AT1G60610, AT1G19530, AAC2, AT5G41180, CCMH, AT4G39753, DOT5, HCS1, PPX2, ITPK4, AT1G31319, AGL13, AT5G64343, AT1G06500, LUG, DIR1, AT5G41750, AT3G28155, AT4G01895, AT5G15950, AT1G13230,
AT5G10340, NFU3, AT5G37310, ABCC4, AT2G17880, AT2G16980, AT2G41800, AT3G25460, TPS7, AT2G19210, EMB3006, AT5G16870, RPL12-B, LP1, AT5G61412, MIR776, AT1G18773, AT2G40240, AT2G07170, AT1G65830, AT3G53190, RHA1A, AT3G48060, PEPC1, PSK6,
FUS3, EMB1080, AT4G00130, AT1G45180, AT5G07940, AT5G14370, ITN1, AT1G21000, ALB4, AT2G44430, AT1G33170, AT3G62422, AT2G24545, MSH4, GLR1.3, TBL32, ADF10, COP1, SPC98, AT4G35820, PXY, AT1G73066, CPK2, TRM31, PGIP1,
RPT2, DRNL, AT2G19780, ARF4, AT5G03310, AT3G27590, GLX2-1, EXT3, AT3G04550, AT3G06455, ATECP31, EIL3, AT4G18905, AT4G33280, AT1G54020, AT1G33950, BGLU3, AT5G37474, XIP1, AT5G17270, AT2G42970, AT5G52700, AT3G22022, AT4G04200, AT4G36270,
AT1G34480, AT2G19420, AT4G30260, AT1G63855, CSY5, AT3G24600, AT2G34190, iqd15, AT1G80450, AT2G31390, CLPB4, AT5G56369, AT4G40080, RPT6A, AT5G18840, AT2G32275, AT1G08940, AT3G16220, AT3G51620, AT4G22505, AT1G53780, ABCG6, MKP2, AT5G42360, GT72B1,
AT2G22520, AT3G59740, AT2G13463, AT2G24230, TIM8, AT3G19085, AT1G04684, AT2G15730, AT3G45400, FH6, AT1G62880, EDE1, AT5G23510, AT1G55210, ACL5, AT1G71110, BIK1, GLR2.9, ILR1, FPS1, AT5G38790, AT3G60310, MEE44, AT5G48640, AT2G17036,
ABCC8, AT2G17860, HCT, AT1G55680, AT5G50410, AT1G15650, GATA27, AT4G03566, AT5G09463, AT1G71430, AT1G67410, AT4G39720, IDD12, PBE1, IMPA-6, AT5G10820, SDG37, SOG1, AT5G42053, AT1G67640, AT1G48670, AHP3, AT3G50808, WOX2, AGD9,
BAM3, AT5G56440, AT5G50115, AT4G35733, CIP1, AT3G54760, AT1G10095, OXP1, LCR29, AT3G01960, AT1G75890, AT1G27050, AT4G11690, AT3G18950, KUP6, AT5G59000, GAUT1, AT3G45248, FOLB2, UBL5, AT3G01710, AT5G10570, AT4G16451, AT3G57720, AT5G63710,
AT5G15750, AT1G28007, AT5G59050, AT3G13990, DA1, EBP, XTH14, IQD14, CSLA02, AT1G53039, AT4G15660, XYP2, AT4G02860, MIR396b, AT2G16881, RCAR1, AT4G34840, AT5G67350, AT5G24250, IDD7, AT3G47150, AT5G39410, AT2G01913, AT1G51130, AT1G02150,
AT5G17233, AT1G11112, AT5G64710, AT3G05570, AT1G27900, ATCSLC08, AT5G23405, AT2G40480, VAMP713, AT2G23070, GAE4, AT5G42430, emb2742, PnsB2, CYP76C5, AT1G36070, SDT, CERK1, AT3G01310, AT4G22214, AT1G76620, AT3G11600, MLO6, AT5G10750, PSY1R,
AT1G75060, CLE42, AT1G61350, MIR159a, AT2G20100, AT1G16650, DSS1(V), AT3G17261, AT1G32470, AT1G76270, AT1G52565, AT1G77680, AT5G40720, AT1G26190, AT5G55507, AT1G63740, GATA14, RPT5B, AT1G11160, AT5G44565, AT3G52580, FBH2, AT4G31360, UMAMIT26, Fes1A,
CYP705A25, RPL18AA, NRAMP2, AT4G31740, NF-YA3, AT4G00320, RLP38, AT1G69252, AT5G47060, TRE1, AT2G19790, AT4G09965, AT5G16450, PEX22, AT4G20430, FDH, AR401, SON1, AT5G67460, TMT2, AT2G42080, AT1G55360, AT2G46460, CLE22, LCR47,
NRAMP1, WRKY66, AT5G47610, CNGC8, AT-HSFA7B, AT3G54780, AT3G54080, AT1G22065, EIF4A-2, CNGC14, AGL18, AT4G20040, AT1G80520, AT5G10980, SARK, C/VIF1, AT5G23910, MES16, RLP56, ARABIDILLO-2, AT1G11730, AT2G22802, ATL4, AT5G44582, SIG2,
AT5G41100, CUL1, AT5G55530, AT3G57950, MIR393b, AT5G66070, AT4G26710, AT3G10930, AT5G53680, AT5G66600, NF-YC3, ATAUX2-11, BLH6, AT2G40910, EMB1030, MIR160c, AT3G14172, APG7, GASA3, GL3, AT4G06688, FAF2, NdhL, AT4G27980, AT3G46875,
D27, AT4G14820, AT1G78860, AT3G09970, AT5G27890, AT2G15320, AT3G24110, AT5G48465, AT3G28820, AT1G11820, AT4G10390, AT1G21350, AT5G11570, AT3G53690, AT5G40980, IPMI2, ACYB-2, AT5G01720, AT1G33475, PARP1, AT3G10330, AT2G04050, AT4G31100, AT2G05910, AT2G25430,
AT1G09320, AT3G19030, CYCD3;2, NIP2;1, AT5G63020, AT5G41612, GMII, AT5G14495, SDG29, AT3G23300, AT3G62970, AT5G44720, AT4G30770, DSEL, AT3G58210, AT5G43540, AT3G26760, AT3G17190, RR20, AT3G05050, AT5G40855, AT4G37295, AT3G13980, AT4G31460, AT3G28580,
AT3G18420, GRP16, ACA1, PHF1, AT5G60610, AT5G51440, DOT2, PUM5, AT1G77290, AT3G52920, LSH2, AT3G62060, AT3G15750, CYP78A8, TIM50, AT5G48605, AT2G47960, AT2G04037, AT3G13930, AT4G17940, AT1G78890, APG3, AT4G32930, IAGLU, AT4G19160,
AT3G09440, AT5G54210, OFP5, EMB3105, GAD4, AT5G51920, ATPK7, SK20, CYP709B1, CAM8, AT1G35350, AT3G17550, AT1G12590, RIP4, AT5G03380, AT3G57710, AT2G17845, AT4G29033, CUL2, CYP98A9, AT2G30460, MIR849, AT5G14770, AT1G27170, AT2G31335,
AT5G61605, AT1G26930, AT3G02880, AT3G41979, AT1G24388, AILP1, AT4G37830, RABA5E, HIS4, AT5G10590, AT1G70990, SKOR, AT2G27228, MAC3A, AT4G23370, AT5G63180, AT3G51075, AT3G42850, AT5G56790, NADP-ME3, AT5G16010, AT1G29965, AT5G56810, MEE55, AT4G34480,
AT5G04120, AT1G43810, AT1G73380, AT2G23450, AT3G59980, VAMP725, MYB16, TBL14, AT4G23530, AT4G37520, AT5G16700, NAC014, PGK1, AT3G05540, AT2G19440, LPP3, CLE16, UNE12, NCLPP7, AT4G31265, AT1G69660, AT1G18740, AT1G50100, AT3G07790, AT5G37730,
AT3G56810, MEE5, AT4G10550, AT1G06149, GALS1, AT4G30500, NEK4, AT4G29560, LCR23, WRKY41, AT3G17080, AT5G15820, AT2G42730, AT3G61010, RAC2, AT3G61670, SCL3, POR C, AT1G11210, ENGase85B, AT2G34186, LON1, AT2G15270, SVL3, PSBQA,
SWEET9, SYTB, AT4G09160, AT4G07786, GTL1, AT3G18470, LBD35, AT2G39980, HAP6, PUB13, AT1G69790, AT5G08520, CYCA1;2, AT1G16670, EXO84B, APS3, AT5G01660, AT2G43120, AT3G25130, AT4G39840, AT2G01220, CYP77B1, AT2G24700, PGSIP1, AT1G58410,
AT5G50120, GATL10, AT5G06670, AT2G37600, GLB1, NSP1, AT3G01690, AT5G15640, AT2G12461, ATMPK13, ALB3, AT2G04070, AT1G53345, AT4G32000, AT2G25790, AT3G24610, SCPL32, DXR, EB1a, AT3G47120, UBC22, AT5G58200, AT5G61610, AT4G11270, NIP7;1,
AT3G10526, AT1G03457, CYP84A4, SERK5, NAC3, AT3G20730, CIB1, AT4G38810, AT5G11360, AT5G01300, ROC1, AT4G03010, FH8, SP1L2, AT1G27752, UCC2, AT5G25470, AT4G29590, AT2G30160, VCL1, AT2G41330, Tic32-IVa, AT3G45810, ARF9, TLP3,
ADF5, AT3G52260, AT5G57840, MT2A, AT4G13600, AT1G53163, AT3G13000, CAB2, ESL1, AT3G54625, DAR6, HTA6, AT3G28958, AT3G27835, AT1G48220, AT5G16070, AT1G68400, AT5G17080, CLE26, AT2G26380, AT5G09460, AT3G55430, TBL28, AT2G39795, TRB2,
AT1G06890, EXL7, AT4G39040, PYL7, AT3G55677, PTAC18, OFP17, AT3G59695, TY1, APC2, AT4G21240, AT1G26680, CYP81G1, DEL2, MEE65, AT4G21910, ZIP1, DUF6, AT3G59230, CYP79A3P, AT5G35945, AT1G75800, AT5G67120, AT1G22810, BAP2,
AT4G09690, AT3G22520, ATCSA-1, AT4G15690, RPL16A, AT3G03550, NET1C, AT3G01750, AT3G46300, AT5G47550, MINE1, AT5G20810, GSL12, EXPA1, AT4G30250, FOLB3, MIR395f, AT1G29951, AT3G52610, AT4G35510, CLPB2, AT3G16880, AT5G57970, AT3G22100, PGSIP3,
LAX1, AT5G04460, AT5G59105, AT5G11475, AT3G21610, CYP71B30P, AT4G20300, AT3G63020, AT5G09345, LCR39, UBC6, BZIP27, AT2G05500, AT2G28270, AT1G77890, AT1G10530, AT2G40820, AT5G64830, AT3G43610, AT2G15440, RPL15, YUC9, PRA1.G2, AT4G25433, AT1G01830,
AT4G09040, AT5G16360, AT1G36980, DECOY, AT3G03270, AT3G03770, AT5G12970, CPUORF7, AT3G12910, AT5G62780, AT1G58242, AT1G04000, CB5-C, SFP1, AT5G40710, AT4G31240, AT5G27530, UMAMIT45, AT3G13180, GID1B, LCR62, AT3G59340, LCR7, WRKY29, AT3G22600,
XTH10, AT2G38370, ABCG18, AT5G26848, ACR11, SDR5, SWEET8, AT1G48750, RIN4, AT2G05760, AGL97, AAP3, AT4G38790, IDH-IV, SHA, PGA4, AT3G52490, NIK1, AT5G51880, AT5G07675, AT5G56365, AT2G15170, AT2G20060, AT5G18980, RAP2.4,
AT2G01210, RABA1i, AT5G50915, AT5G09390, AT1G06550, AT3G12965, NAC028, AT1G03280, NRPD2B, AT1G29290, AT1G15430, ATL3, AT3G57640, AT5G43490, AT5G15725, AT2G23672, ZPR2, AT1G11710, CHI, AT1G67360, GTA2, HLECRK, AT4G05497, AT2G31940, AT1G23940,
AT5G47430, TPR2, GPK1, AT5G35603, AT4G27220, AT2G23780, iqd32, AT3G28310, AT4G02425, BRL2, IDH-VI, AT3G51632, BPC3, AT5G22430, AXR4, FRD3, AT2G05420, QWRF2, MYC4, IREG2, SCR, AT5G17470, MPK14, PRXQ, BCE2,
AT1G61310, ARK3, AT4G15960, AT2G24880, AT2G22900, AT4G17660, AT1G02391, AT1G74790, AT5G60190, UMAMIT20, AT1G03040, FtsHi1, AT2G17723, AT4G02200, AT5G48350, BGAL9, AT3G56580, AT2G18240, AT2G17760, TRM21, AT1G16515, AT2G36695, AT1G51340, IDH-III, AT2G32310,
PIP5K2, AT1G75891, AT5G60150, AT1G23201, TAS1C, AT3G52900, AT1G16570, CALS1, RBP1, GAPA-2, AT1G70480, UGT71B1, PYD1, AT3G16660, CEN2, AT5G19830, AT1G68935, AIRP2, AT3G07110, AT1G06440, AT1G15060, PHOT1, MEE9, AT5G43230, AT4G14342,
AT2G36916, AT5G04350, TIM17-2, AT3G25240, CLL1, AT4G38780, AT5G59770, AT3G01175, AT1G26590, AT5G09462, AT3G24517, cpHsc70-2, ATHB-15, AT1G28260, NAC032, AT1G28510, CYP81D5, NFU1, emb2746, AT1G62305, AT1G17230, AT5G40400, AT3G06145, AT1G11120, AT2G15760,
AT2G31820, RKP, AT3G03726, MLP168, AT3G59765, ILP1, AT1G74545, AT5G55620, ISU1, MIR397a, AT1G22980, AT1G19600, AT5G22210, AT5G41450, AT5G17840, NPGR2, AT1G21835, WRKY25, OTP43, AT1G16022, AT4G35540, PAO5, AT5G10970, AT2G01410, AT5G58120,
B160, CLE41, UMAMIT24, CYP708A2, AT1G24000, Nek7, DCL1, MSI1, CRK1, AT5G17570, AT5G49900, AT5G65005, AT1G55265, UGT75B1, AT5G54580, AT5G28237, AT2G18150, AT4G37700, AT4G01180, OPS, WHY1, CB5-B, AT1G67800, LUH, AT4G22900,
AT3G12760, SIGA, AT3G46190, OSH1, AT1G58590, BGAL3, AT3G25190, CWINV2, WOX8, AT3G14860, AT3G43960, CRF1, AT4G15242, TOC132, PUX4, MIR158b, AT5G43535, AT5G14210, AT2G25312, HTA11, AT5G49410, AT5G14500, AT2G31730, PAP29, AT3G21710,
AT5G45120, AT1G48540, AT3G21330, DAR2, AT3G28330, AT5G10890, AT4G30940, AT2G41250, AT5G59360, AT5G19875, AT4G19970, AT1G21660, BGLU7, AT5G54240, PAG1, AT1G75980, AT4G32785, NEK5, AT5G19950, AT5G07800, FBA4, NAC044, AT4G09360, PMI15, MKK4,
TRM13, RABA1d, AT2G34080, AT5G06370, AT5G58030, AT2G26230
